# GO0055056 d glucose transmembrane transporter activity

Organism: Rattus norvegicus
Source: miEAA, miRWalk GO mature

microRNAs (2):
- rno-miR-133a-3p
- rno-miR-133b-3p
